Organism: Mus musculus
Source: Alliance of Genome Resources curated wild-type expression (part 3 of 3)
Aspect: anatomical structure
Further genes annotated only to more specific terms: 1912

Genes expressed here, continued:
- Eomes: (TS17, RNA in situ) PMID:10473127; (TS24, immunohistochemistry) PMID:21256837
- Adamts2: (TS19, RNA in situ) PMID:20436479
- Rack1: (TS21, immunohistochemistry) PMID:16414032
- Dleu7: (TS23, RNA in situ) PMID:21267068
- Igfbp5: (TS19, RNA in situ) PMID:20436479
- Rcn2: (TS23, RNA in situ) PMID:21267068
- Zswim6: (TS19, RNA in situ) PMID:20436479
- Dcun1d1 (defective in cullin neddylation 1 domain containing 1): (TS20, RNA in situ) PMID:10777668
- Mcm2: (TS23, RNA in situ) PMID:21267068
- Dvl2: (TS25, RNA in situ) PMID:16487141
- Nme7: (TS23, RNA in situ) PMID:21267068
- Kiz: (TS23, RNA in situ) PMID:21267068
- Trmt2b: (TS23, RNA in situ) PMID:21267068
- Rpgrip1: (TS22, RNA in situ) PMID:21122108
- Shh: (TS23, RNA in situ) PMID:21267068
- Htra1: (TS23, RNA in situ) PMID:21267068
- Etv5: (TS23, RNA in situ) PMID:21267068
- Ntng2 (netrin G2): (TS19, RNA in situ) PMID:20436479
- Pcx: (TS23, RNA in situ) PMID:21267068
- Pdcd7: (TS23, RNA in situ) PMID:21267068
- Igdcc3: (TS19, RNA in situ) PMID:20436479
- Nckap5: (TS23, RNA in situ) PMID:21267068
- Pou2f1: (TS19, RNA in situ) PMID:23720416
- Mir9-2: (TS20, RNA in situ) PMID:23134481
- Irx5 (Iroquois homeobox 5): (TS19, RNA in situ) PMID:20436479
- Ier5l (immediate early response 5-like): (TS23, RNA in situ) PMID:21267068
- Psph: (TS23, RNA in situ) PMID:21267068
- Mthfd1l: (TS23, RNA in situ) PMID:21267068
- Cux1: (TS22, RNA in situ) PMID:21122108; (TS21, RNA in situ) PMID:21122108
- Camk2d: (TS23, RNA in situ) PMID:21267068
- Paqr7: (TS23, RNA in situ) PMID:21267068
- Mir291a: (TS23, RNA in situ) PMID:21267068
- Cemip2: (TS19, RNA in situ) PMID:20436479
- Bcor: (TS19, RNA in situ) PMID:20436479
- Sp5: (TS23, RNA in situ) PMID:21267068
- Plekha7: (TS23, RNA in situ) PMID:21267068
- Amd2: (TS23, RNA in situ) PMID:21267068
- Thsd4: (TS19, RNA in situ) PMID:20436479
- Ints5: (TS19, RNA in situ) PMID:20436479
- Enox2 (ecto-NOX disulfide-thiol exchanger 2): (TS23, RNA in situ) PMID:21267068
- Gdf10: (TS19, RNA in situ) PMID:20436479; (TS23, RNA in situ) PMID:21267068
- Arpc5l: (TS23, RNA in situ) PMID:21267068
- Ubr5: (TS23, RNA in situ) PMID:21267068
- Psme3: (TS23, RNA in situ) PMID:21267068
- Vim (vimentin): (TS21, immunohistochemistry) PMID:18231966; (TS21, immunohistochemistry) PMID:17313568; 7 more
- Lncenc1: (TS22, knock-in reporter) PMID:26034286
- Sil1: (TS23, RNA in situ) PMID:21267068
- Urod: (TS23, RNA in situ) PMID:21267068
- Aldh1l1: (TS23, RNA in situ) PMID:21267068
- Cep57: (TS23, RNA in situ) PMID:21267068
- Dach1: (TS23, RNA in situ) PMID:21267068
- Ccnd1: (TS23, RNA in situ) PMID:21267068; (TS19, RNA in situ) PMID:20436479
- Ptgfrn: (TS23, RNA in situ) PMID:21267068
- Cdkn2c: (TS23, RNA in situ) PMID:21267068
- Slc39a1: (TS23, RNA in situ) PMID:21267068
- Slc27a1: (TS23, RNA in situ) PMID:21267068
- Actr3b: (TS23, RNA in situ) PMID:21267068
- Lss: (TS23, RNA in situ) PMID:21267068
- Galnt1: (TS23, RNA in situ) PMID:21267068
- Gpt2: (TS23, RNA in situ) PMID:21267068
- Pfkm: (TS23, RNA in situ) PMID:21267068
- Rhno1: (TS23, RNA in situ) PMID:21267068
- Nt5dc2: (TS23, RNA in situ) PMID:21267068
- Apex1: (TS21, RNA in situ) PMID:7656403; (TS23, RNA in situ) PMID:7656403
- Rgcc: (TS23, RNA in situ) PMID:21267068
- Epdr1: (TS23, RNA in situ) PMID:21267068; (TS19, RNA in situ) PMID:20436479
- Ttc8: (TS23, RNA in situ) PMID:21267068; (TS24, immunohistochemistry) PMID:14520415
- Sptbn1: (TS22, RNA in situ) PMID:21122108
- Uchl5: (TS23, RNA in situ) PMID:21267068
- Rpp30: (TS23, RNA in situ) PMID:21267068
- Bphl (biphenyl hydrolase like): (TS23, RNA in situ) PMID:21267068
- Srcin1: (TS20, immunohistochemistry) PMID:29161354
- Bcan (brevican): (TS23, RNA in situ) PMID:21267068
- Rfx4: (TS23, RNA in situ) PMID:21267068
- Rora: (TS19, RNA in situ) PMID:20436479
- Usp25: (TS24, RNA in situ) PMID:10644437; (TS21, RNA in situ) PMID:10644437
- Pwwp3a (PWWP domain containing 3A, DNA repair factor): (TS23, RNA in situ) PMID:21267068
- Idi1: (TS23, RNA in situ) PMID:21267068
- Hspb8: (TS23, RNA in situ) PMID:21267068
- Ntn4: (TS23, RNA in situ) PMID:21267068
- Ca8: (TS23, RNA in situ) PMID:21267068
- Plac9: (TS23, RNA in situ) PMID:21267068
- Pafah1b1: (TS19, RNA in situ) PMID:22522921; (TS22, RNA in situ) PMID:22522921
- Snx5: (TS23, RNA in situ) PMID:21267068
- Tenm2: (TS19, RNA in situ) PMID:20436479
- Copb2: (TS23, RNA in situ) PMID:21267068
- Thrsp: (TS19, RNA in situ) PMID:20436479
- Gfap: (TS26, immunohistochemistry) PMID:7890332; (TS26, immunohistochemistry) PMID:23285135; 3 more
- Lrfn4: (TS17, RNA in situ) PMID:18848646
- Rmst: (TS19, RNA in situ) PMID:20436479
- Ust: (TS21, RNA in situ) PMID:18079434
- Rbm48: (TS23, RNA in situ) PMID:21267068
- Rad51ap1: (TS23, RNA in situ) PMID:21267068
- Lxn: (TS23, RNA in situ) PMID:21267068
- Hopx: (TS23, RNA in situ) PMID:21267068
- Dtymk: (TS23, RNA in situ) PMID:21267068
- Myh8: (TS22, RNA in situ) PMID:21122108
- Erh: (TS23, RNA in situ) PMID:21267068
- Clip1: (TS22, RNA in situ) PMID:21122108
- Rgma (repulsive guidance molecule family member A): (TS23, RNA in situ) PMID:21267068
- St18: (TS20, RNA in situ) PMID:24214099
- Lonrf3: (TS23, RNA in situ) PMID:21267068
- Slc35a4: (TS23, RNA in situ) PMID:21267068
- Mtmr10: (TS23, RNA in situ) PMID:21267068
- Tifa (TRAF-interacting protein with forkhead-associated domain): (TS23, RNA in situ) PMID:21267068
- Fam111a: (TS23, RNA in situ) PMID:21267068
- Mir124-2hg (Mir124-2 host gene (non-protein coding)): (TS19, RNA in situ) PMID:20436479
- Camk2a: (TS23, RNA in situ) PMID:21267068
- Cdh2: (TS23, immunohistochemistry) PMID:30626697
- Fgf17 (fibroblast growth factor 17): (TS23, RNA in situ) PMID:21267068
- Tle1: (TS22, immunohistochemistry) PMID:9572356; (TS21, immunohistochemistry) PMID:10781944; 1 more
- Mpdz: (TS23, RNA in situ) PMID:21267068
- E2f7: (TS23, RNA in situ) PMID:21267068
- Tfdp2: (TS23, RNA in situ) PMID:21267068
- Itgb8: (TS23, RNA in situ) PMID:21267068
- Heg1: (TS23, RNA in situ) PMID:21267068
- Cops7a: (TS23, RNA in situ) PMID:21267068
- Plxnb2: (TS23, RNA in situ) PMID:21267068
- Nes: (TS24, immunohistochemistry) PMID:23863479; (TS19, immunohistochemistry) PMID:24209749; 13 more
- Polr2h: (TS23, RNA in situ) PMID:21267068
- Cdh4: (TS19, RNA in situ) PMID:23720416; (TS17, immunohistochemistry) PMID:11171339; 1 more
- F2r: (TS19, RNA in situ) PMID:20436479
- Tesc: (TS23, RNA in situ) PMID:21267068
- Nkx2-1: (TS20, immunohistochemistry) PMID:29161354; (TS23, RNA in situ) PMID:21122108; 3 more
- Muc1: (TS23, RNA in situ) PMID:21267068
- Sox4: (TS19, RNA in situ) PMID:20436479
- Leng9: (TS23, RNA in situ) PMID:21267068
- Tctn2: (TS23, RNA in situ) PMID:21267068
- Slc17a8: (TS23, RNA in situ) PMID:21267068
- Inip (INTS3 and NABP interacting protein): (TS23, RNA in situ) PMID:21267068
- Rasal2: (TS23, RNA in situ) PMID:21267068
- Spc24: (TS23, RNA in situ) PMID:21267068
- Cdca4: (TS19, RNA in situ) PMID:16546331
- Timm9: (TS23, RNA in situ) PMID:21267068
- Wnt3a: (TS22, RNA in situ) PMID:23863479; (TS19, RNA in situ) PMID:20436479
- Ninj1: (TS23, RNA in situ) PMID:21267068
- Dab1: (TS23, RNA in situ) PMID:21267068
- Dtl: (TS23, RNA in situ) PMID:21267068
- Mela: (TS23, RNA in situ) PMID:21267068
- Haus1: (TS23, RNA in situ) PMID:21267068
- Ppp1r1a: (TS23, RNA in situ) PMID:21267068
- Kntc1: (TS23, RNA in situ) PMID:21267068
- Dicer1 (dicer 1, ribonuclease type III): (TS23, RNA in situ) PMID:21267068
- Zfp462: (TS19, RNA in situ) PMID:17207666; (TS19, RNA in situ) PMID:20436479
- Foxq1: (TS23, RNA in situ) PMID:21122108
- Mir16-1: (TS23, RNA in situ) PMID:21267068
- Arhgap11a (Rho GTPase activating protein 11A): (TS19, immunohistochemistry) PMID:36924763; (TS23, RNA in situ) PMID:21267068
- Hdac4: (TS22, RNA in situ) PMID:27798109
- Notch3: (TS23, RNA in situ) PMID:7918097
- Nhlh2: (TS19, RNA in situ) PMID:20436479
- Kat6b (K(lysine) acetyltransferase 6B): (TS23, RNA in situ) PMID:10821753
- Ccsap: (TS23, RNA in situ) PMID:21267068
- Cd164 (CD164 antigen): (TS23, RNA in situ) PMID:21267068
- Rxrb (retinoid X receptor beta): (TS22, RNA in situ) PMID:21122108
- Ppil1: (TS23, RNA in situ) PMID:21267068
- Npc2: (TS23, RNA in situ) PMID:21267068
- Rrm1: (TS23, RNA in situ) PMID:21267068
- Tanc1 (tetratricopeptide repeat, ankyrin repeat and coiled-coil containing 1): (TS23, RNA in situ) PMID:21267068
- Nwd1 (NACHT and WD repeat domain containing 1): (TS21, immunohistochemistry) PMID:30004576; (TS23, RNA in situ) PMID:21267068
- Igf2: (TS19, RNA in situ) PMID:20436479
- Pard6a: (TS21, immunohistochemistry) PMID:12203721
- Lims1: (TS23, RNA in situ) PMID:21267068
- Lsm5: (TS23, RNA in situ) PMID:21267068
- Eddm3b: (TS23, RNA in situ) PMID:21267068
- Prkd2: (TS23, RNA in situ) PMID:21267068
- Slbp: (TS23, RNA in situ) PMID:21267068
- Chst7: (TS21, RNA in situ) PMID:18079434
- Mrpl13 (mitochondrial ribosomal protein L13): (TS23, RNA in situ) PMID:21267068
- Galnt16: (TS23, RNA in situ) PMID:21267068
- Smndc1: (TS23, RNA in situ) PMID:21267068
- Zic3: (TS23, RNA in situ) PMID:21267068; (TS19, RNA in situ) PMID:20436479
- Ncor1: (TS21, RNA in situ) PMID:21122108; (TS23, RNA in situ) PMID:21122108
- Robo3: (TS19, RNA in situ) PMID:20436479
- Pola2: (TS23, RNA in situ) PMID:21267068
- Zgrf1: (TS23, RNA in situ) PMID:21267068
- B230354K17Rik: (TS23, RNA in situ) PMID:21267068
- Dazap2: (TS23, RNA in situ) PMID:21267068
- Ncapg2: (TS23, RNA in situ) PMID:21267068
- Emx1: (TS21, RNA in situ) PMID:9570774; (TS22, RNA in situ) PMID:10342446; 3 more
- Sox1 (SRY (sex determining region Y)-box 1): (TS23, RNA in situ) PMID:21267068
- Ran: (TS19, RNA in situ) PMID:11900983
- Jag1: (TS23, RNA in situ) PMID:21267068
- Ndufab1: (TS23, RNA in situ) PMID:21267068
- Dkc1: (TS24, RNA in situ) PMID:10903840
- Exosc7: (TS23, RNA in situ) PMID:21267068
- Gsx2: (TS17, immunohistochemistry) PMID:11003836; (TS19, RNA in situ) PMID:20436479; 4 more
- Elmo3: (TS25, RNA in situ) PMID:31521773
- Bccip: (TS23, RNA in situ) PMID:21267068
- Rnaseh2b: (TS23, RNA in situ) PMID:21267068; (TS21, immunohistochemistry) PMID:22579044
- G6pc3: (TS23, RNA in situ) PMID:21267068
- Rdm1: (TS23, RNA in situ) PMID:21267068
- Add3: (TS23, RNA in situ) PMID:21267068
- Tubgcp4: (TS23, RNA in situ) PMID:21267068
- Nr2e1: (TS23, RNA in situ) PMID:21267068
- Pias3: (TS23, RNA in situ) PMID:21267068
- Ints4: (TS23, RNA in situ) PMID:21267068
- Rnaseh2a: (TS21, immunohistochemistry) PMID:22579044
- Adgrv1: (TS19, RNA in situ) PMID:11606593; (TS19, RNA in situ) PMID:20436479; 3 more
- Hycc1: (TS23, RNA in situ) PMID:21267068
- Sgo2a: (TS23, RNA in situ) PMID:21267068
- Rgs16: (TS23, RNA in situ) PMID:21267068
- Casp8ap2 (caspase 8 associated protein 2): (TS23, RNA in situ) PMID:21267068
- Lamb3: (TS23, RNA in situ) PMID:21267068
- Cul1: (TS23, RNA in situ) PMID:21267068
- Eny2: (TS23, RNA in situ) PMID:21267068
- Epha4: (TS19, RNA in situ) PMID:7609620
- Ntrk1: (TS19, RNA in situ) PMID:20436479
- Tfam: (TS23, RNA in situ) PMID:21267068
- Sox2: (TS19, immunohistochemistry) PMID:24839873; (TS19, immunohistochemistry) PMID:23818142; 5 more
- Gem: (TS23, RNA in situ) PMID:21267068
- Prdm16: (TS20, RNA in situ) PMID:19050759; (TS24, RNA in situ) PMID:19050759; 1 more
- Irs2: (TS23, RNA in situ) PMID:21267068
- Hmga2: (TS20, RNA in situ) PMID:9824208; (TS22, RNA in situ) PMID:9824208; 1 more
- Amotl2 (angiomotin-like 2): (TS23, RNA in situ) PMID:21267068
- Adcyap1r1 (adenylate cyclase activating polypeptide 1 receptor 1): (TS23, RNA in situ) PMID:21267068
- Dsn1: (TS23, RNA in situ) PMID:21267068
- Prkcz: (TS21, immunohistochemistry) PMID:12203721
- Myt1: (TS20, RNA in situ) PMID:24214099
- Trnp1: (TS17, immunohistochemistry) PMID:23622239
- Tox3: (TS23, RNA in situ) PMID:21267068
- Cxcr4: (TS21, RNA in situ) PMID:15661637; (TS20, RNA in situ) PMID:20681075
- Sf3b5: (TS23, RNA in situ) PMID:21267068
- Sema6d: (TS23, RNA in situ) PMID:21267068; (TS19, RNA in situ) PMID:20436479
- Ednrb: (TS23, RNA in situ) PMID:21267068
- Suclg2: (TS22, RNA in situ) PMID:17626619; (TS23, RNA in situ) PMID:21267068
- Gsr: (TS23, RNA in situ) PMID:21267068
- Fkbp3: (TS17, RNA in situ) PMID:15908283; (TS23, RNA in situ) PMID:15908283
- Sema4f (sema domain, immunoglobulin domain (Ig), TM domain, and short cytoplasmic domain): (TS19, RNA in situ) PMID:20436479
- Mirlet7d: (TS19, RNA in situ) PMID:31653921; (TS21, RNA in situ) PMID:31653921
- Tnc: (TS23, RNA in situ) PMID:21267068
- Wif1: (TS19, RNA in situ) PMID:20436479
- Tonsl: (TS23, RNA in situ) PMID:21267068
- Grtp1 (GH regulated TBC protein 1): (TS23, RNA in situ) PMID:21267068
- Mtbp: (TS23, RNA in situ) PMID:21267068
- Arb2a: (TS23, RNA in situ) PMID:21267068
- Ebf3: (TS19, RNA in situ) PMID:20436479
- Slc39a10: (TS23, RNA in situ) PMID:21267068
- Sass6: (TS23, RNA in situ) PMID:21267068
- Nudt2: (TS23, RNA in situ) PMID:21267068
- Kif20a: (TS23, RNA in situ) PMID:21267068
- Abtb2: (TS23, RNA in situ) PMID:21267068
- Snhg11: (TS19, RNA in situ) PMID:20436479
- Scd3: (TS23, RNA in situ) PMID:21267068
- Rars2: (TS23, RNA in situ) PMID:21267068
- Taf11: (TS22, RNA in situ) PMID:21122108
- Ddah1: (TS23, RNA in situ) PMID:21267068
- Tspan7: (TS23, RNA in situ) PMID:21267068
- Bicd2: (TS23, RNA in situ) PMID:21267068
- Nr1d1: (TS19, RNA in situ) PMID:20436479
- Hacl1: (TS23, RNA in situ) PMID:21267068
- Nedd1: (TS23, RNA in situ) PMID:21267068
- Txnrd1: (TS23, RNA in situ) PMID:21267068
- P4ha3: (TS23, RNA in situ) PMID:21267068
- Wdr31: (TS23, RNA in situ) PMID:21267068
- Emd: (TS23, RNA in situ) PMID:21267068
- Plagl1: (TS20, RNA in situ) PMID:26424889; (TS22, RNA in situ) PMID:11578877; 2 more
- Sfr1: (TS23, RNA in situ) PMID:21267068
- Lef1: (TS19, RNA in situ) PMID:20436479
- Pds5a: (TS23, RNA in situ) PMID:21267068
- Pttg1: (TS21, RNA in situ) PMID:10727870; (TS23, RNA in situ) PMID:10727870
- Slc25a13: (TS23, RNA in situ) PMID:21267068
- Sst: (TS19, immunohistochemistry) PMID:19177517
- Hsd3b4 (hydroxy-delta-5-steroid dehydrogenase, 3 beta- and steroid delta-isomerase 4): (TS23, RNA in situ) PMID:21267068
- Ip6k2: (TS22, RNA in situ) PMID:21122108
- Snrpg: (TS23, RNA in situ) PMID:21267068
- Nrg3: (TS20, RNA in situ) PMID:12878679
- Mir344c: (TS19, RNA in situ) PMID:27034842
- Tube1: (TS23, RNA in situ) PMID:21267068
- Id2 (inhibitor of DNA binding 2): (TS20, RNA in situ) PMID:8224536
- Smad5: (TS23, RNA in situ) PMID:21267068
- Lhfpl6 (LHFPL tetraspan subfamily member 6): (TS23, RNA in situ) PMID:21267068
- Col2a1: (TS23, RNA in situ) PMID:21267068
- Fam107a: (TS19, RNA in situ) PMID:20436479
- Prokr1: (TS23, RNA in situ) PMID:21267068
- Ift80: (TS23, RNA in situ) PMID:21267068
- Rgs20: (TS23, RNA in situ) PMID:21267068
- Uqcrb: (TS23, RNA in situ) PMID:21267068
- 4921524J17Rik: (TS19, RNA in situ) PMID:20436479
- Alk: (TS22, RNA in situ) PMID:16458083
- Ube2t: (TS23, RNA in situ) PMID:21267068
- Ezh2: (TS22, RNA in situ) PMID:21122108
- Otx2: (TS19, RNA in situ) PMID:20436479; (TS23, RNA in situ) PMID:21267068
- Lrig2: (TS17, RNA in situ) PMID:18848646
- Cbx1: (TS23, RNA in situ) PMID:21267068
- Fzd6: (TS22, RT-PCR) PMID:28746879; (TS25, RT-PCR) PMID:28746879
- Aif1l: (TS23, RNA in situ) PMID:21267068
- Numa1: (TS23, RNA in situ) PMID:21267068
- Msi1: (TS22, immunohistochemistry) PMID:11588182; (TS23, immunohistochemistry) PMID:8660864; 1 more
- Sorcs1: (TS23, RNA in situ) PMID:21267068
- Afdn: (TS21, immunohistochemistry) PMID:12203721; (TS21, immunohistochemistry) PMID:12515806
- Rdh11 (retinol dehydrogenase 11): (TS19, RNA in situ) PMID:20436479
- Bub1 (BUB1, mitotic checkpoint serine/threonine kinase): (TS23, RNA in situ) PMID:21267068
- Arl14ep: (TS23, RNA in situ) PMID:21267068
- Zic2: (TS19, RNA in situ) PMID:20436479
- Veph1: (TS22, RNA in situ) PMID:15388229; (TS25, RNA in situ) PMID:15388229
- Lmo3: (TS19, RNA in situ) PMID:20436479
- Adk: (TS23, RNA in situ) PMID:21267068
- Pbxip1: (TS23, RNA in situ) PMID:21267068
- Snap25: (TS22, immunohistochemistry) PMID:37113766
- Mcm9: (TS23, RNA in situ) PMID:21267068
- Tcf12 (transcription factor 12): (TS20, RNA in situ) PMID:15018808
- Hsp90aa1: (TS23, RNA in situ) PMID:21267068
- Npy: (TS19, immunohistochemistry) PMID:19177517
- Tgif2: (TS23, RNA in situ) PMID:21267068
- Pawr: (TS23, RNA in situ) PMID:21267068
- Tgfbr1: (TS19, RNA in situ) PMID:20436479
- Knl1: (TS23, RNA in situ) PMID:21267068
- Pbx1: (TS19, RNA in situ) PMID:20436479
- Shq1 (SHQ1 homolog (S. cerevisiae)): (TS23, RNA in situ) PMID:21267068
- Oprl1 (opioid receptor-like 1): (TS19, RNA in situ) PMID:20436479
- Lbx2: (TS22, RNA in situ) PMID:10473138
- Nexmif: (TS19, RNA in situ) PMID:20436479
- Upf3b: (TS17, immunohistochemistry) PMID:23821644
- Fem1b: (TS19, RNA in situ) PMID:20436479
- Mcm3ap: (TS23, RNA in situ) PMID:21267068
- Hes3: (TS20, RNA in situ) PMID:9152013
- Ncan: (TS19, RNA in situ) PMID:20436479
- 2310033P09Rik (RIKEN cDNA 2310033P09 gene): (TS23, RNA in situ) PMID:21267068
- Tbx19: (TS19, RNA in situ) PMID:20436479
- Ndrg2: (TS17, RNA in situ) PMID:22143493; (TS23, RNA in situ) PMID:21267068; 1 more
- Nrip2: (TS19, RNA in situ) PMID:20436479
- Ssbp2: (TS19, RNA in situ) PMID:20436479
- Sem1: (TS23, RNA in situ) PMID:21267068
- Chaf1b: (TS23, RNA in situ) PMID:21267068
- Frs2: (TS22, RNA in situ) PMID:15094036
- Mex3a: (TS26, RNA in situ) PMID:33072742
- Abce1: (TS23, RNA in situ) PMID:21267068
- Mgst1: (TS23, RNA in situ) PMID:21267068
- Rasgrf1: (TS19, RNA in situ) PMID:20436479
- Pdxk: (TS23, RNA in situ) PMID:21267068
- Nefm: (TS21, immunohistochemistry) PMID:14643678
- Dhx9 (DExH-box helicase 9): (TS23, RNA in situ) PMID:21267068
- Sema5b: (TS23, RNA in situ) PMID:8812066
- Ncoa1 (nuclear receptor coactivator 1): (TS19, RNA in situ) PMID:20436479
- Sall3: (TS23, RNA in situ) PMID:21267068; (TS19, RNA in situ) PMID:23720416
- Lrig1: (TS24, RNA in situ) PMID:26651291
- Lhx8: (TS19, RNA in situ) PMID:20436479
- Mideas: (TS22, RNA in situ) PMID:21122108
- Tjp1: (TS20, immunohistochemistry) PMID:15927725; (TS22, immunohistochemistry) PMID:19447104; 2 more
- Arl11 (ADP-ribosylation factor-like 11): (TS23, RNA in situ) PMID:21267068
- Bmpr1b: (TS20, RNA in situ) PMID:7750489
- Ung: (TS23, RNA in situ) PMID:21267068
- Fignl1: (TS23, RNA in situ) PMID:21267068
- Neurog2: (TS17, RNA in situ) PMID:19618476; (TS21, immunohistochemistry) PMID:30201687; 8 more
- Fstl1: (TS20, RNA in situ) PMID:19595790; (TS22, RNA in situ) PMID:19595790; 1 more
- Wnt7b: (TS19, RNA in situ) PMID:20436479; (TS20, RNA in situ) PMID:19036983
- Kcne5: (TS23, RNA in situ) PMID:21267068
- 4931406H21Rik: (TS23, RNA in situ) PMID:21267068
- Kcnip1: (TS23, RNA in situ) PMID:21267068
- Bcap29: (TS23, RNA in situ) PMID:21267068
- Trio: (TS20, RNA in situ) PMID:30177526
- Cdc42ep4: (TS23, RNA in situ) PMID:21267068
- Brca1: (TS23, RNA in situ) PMID:21267068
- Nrarp: (TS23, RNA in situ) PMID:21267068
- Nhlrc2: (TS23, RNA in situ) PMID:21267068
- Lactb2: (TS23, RNA in situ) PMID:21267068
- Tacc3: (TS23, RNA in situ) PMID:21267068
- Mxd3: (TS23, RNA in situ) PMID:21267068
- Pam: (TS23, RNA in situ) PMID:21267068
- Id4: (TS25, RNA in situ) PMID:7547505; (TS22, RNA in situ) PMID:7547505; 1 more
- Igfbp2: (TS19, RNA in situ) PMID:20436479
- 6430548M08Rik: (TS19, RNA in situ) PMID:20436479
- Fkbp1a: (TS23, RNA in situ) PMID:21267068
- Trmt2a (TRM2 tRNA methyltransferase 2A): (TS23, RNA in situ) PMID:21267068
- Naaa: (TS23, RNA in situ) PMID:21267068
- Ttf2: (TS23, RNA in situ) PMID:21267068
- Bhlhb9: (TS19, RNA in situ) PMID:20436479
- Zfta: (TS19, RNA in situ) PMID:20436479
- Cnot9: (TS23, RNA in situ) PMID:21267068
- Gsta4: (TS23, RNA in situ) PMID:21267068
- Tpr: (TS23, RNA in situ) PMID:21267068
- Ccdc88c: (TS25, RT-PCR) PMID:28746879; (TS22, RT-PCR) PMID:28746879
- Wdhd1: (TS23, RNA in situ) PMID:21267068
- Kpna1: (TS23, RNA in situ) PMID:21267068
- Birc2: (TS23, RNA in situ) PMID:21267068
- Prune1: (TS22, immunohistochemistry) PMID:17033939
- Nsdhl: (TS20, immunohistochemistry) PMID:21129721
- Ntn1: (TS21, RNA in situ) PMID:9362464; (TS26, RNA in situ) PMID:21545793; 4 more
- Synpr: (TS23, RNA in situ) PMID:21267068
- Asb4: (TS23, RNA in situ) PMID:21267068
- Paics (phosphoribosylaminoimidazole carboxylase, phosphoribosylaminoribosylaminoimidazole, succinocarboxamide synthetase): (TS23, RNA in situ) PMID:21267068
- Spata13: (TS19, RNA in situ) PMID:20436479; (TS23, RNA in situ) PMID:21267068
- Wnt5a: (TS22, RNA in situ) PMID:23863479
- Stox2: (TS23, RNA in situ) PMID:21267068
- Litaf: (TS23, RNA in situ) PMID:21267068
- Xylt2: (TS23, RNA in situ) PMID:21267068
- Wee1: (TS23, RNA in situ) PMID:21267068
- Plpp3: (TS23, RNA in situ) PMID:21267068
- Pdpn: (TS23, RNA in situ) PMID:21267068
- Lrrtm3: (TS23, RNA in situ) PMID:21267068

Structure: telencephalon ventricular layer
Identifier: EMAPA:16913
Parent terms: is a forebrain ventricular layer; is a future forebrain ventricular layer; part of telencephalon lateral wall; part of telencephalon
Child terms with annotated genes: cerebral cortex ventricular layer (2597); olfactory cortex ventricular layer (378); temporal lobe ventricular layer (2); hippocampus ventricular layer (30)
